box H/ACA telomerase RNP complex
Mus musculus, Gene Ontology annotations

A box H/ACA ribonucleoprotein complex that contains the RNA component of vertebrate telomerase, the enzyme essential for the replication of chromosome termini in most eukaryotes. This ribonucleoprotein complex is a structural box H/ACA RNP, which does not have the catalytic pseudouridylation function shared by the majority of H/ACA RNPs present in the cell.

Identifier: GO:0090661
Parent terms: is a box H/ACA RNP complex; is a nuclear protein-containing complex; part of telomerase holoenzyme complex
Aspect: cellular component
Evidence codes: IEA electronic annotation; ISO sequence orthology

Genes annotated directly: part of, IEA; ISO (4):
Dkc1 Gar1 Nhp2 Nop10
